Organism: Mus musculus
Source: miEAA, GO Annotations indirect mature

microRNAs (227):
mmu-let-7b-5p, mmu-let-7d-5p, mmu-miR-101a-3p, mmu-miR-101b-3p, mmu-miR-106a-5p, mmu-miR-10a-3p, mmu-miR-1187, mmu-miR-1195, mmu-miR-1197-3p, mmu-miR-1198-5p, mmu-miR-1199-5p, mmu-miR-122-5p, mmu-miR-124-3p, mmu-miR-125a-5p, mmu-miR-125b-5p, mmu-miR-126a-5p, mmu-miR-128-3p, mmu-miR-129-1-3p, mmu-miR-129-2-3p, mmu-miR-129-5p, mmu-miR-1306-5p, mmu-miR-130a-3p, mmu-miR-130b-3p, mmu-miR-132-3p, mmu-miR-133a-3p,
mmu-miR-134-5p, mmu-miR-135a-5p, mmu-miR-136-5p, mmu-miR-141-3p, mmu-miR-143-3p, mmu-miR-144-3p, mmu-miR-148a-3p, mmu-miR-148b-3p, mmu-miR-149-5p, mmu-miR-150-5p, mmu-miR-152-3p, mmu-miR-15a-5p, mmu-miR-15b-5p, mmu-miR-16-5p, mmu-miR-17-5p, mmu-miR-181a-5p, mmu-miR-183-5p, mmu-miR-185-5p, mmu-miR-186-5p, mmu-miR-18a-5p, mmu-miR-1907, mmu-miR-1927, mmu-miR-1930-5p, mmu-miR-194-5p, mmu-miR-1943-5p,
mmu-miR-1958, mmu-miR-195a-5p, mmu-miR-1971, mmu-miR-1981-5p, mmu-miR-199a-5p, mmu-miR-19a-3p, mmu-miR-19b-3p, mmu-miR-1a-3p, mmu-miR-200a-3p, mmu-miR-200b-3p, mmu-miR-200c-3p, mmu-miR-204-5p, mmu-miR-205-5p, mmu-miR-206-3p, mmu-miR-208a-5p, mmu-miR-20a-5p, mmu-miR-211-5p, mmu-miR-214-3p, mmu-miR-216a-5p, mmu-miR-216b-5p, mmu-miR-217-5p, mmu-miR-21a-5p, mmu-miR-22-3p, mmu-miR-223-3p, mmu-miR-23a-5p,
mmu-miR-24-3p, mmu-miR-26a-5p, mmu-miR-26b-5p, mmu-miR-27a-5p, mmu-miR-297a-5p, mmu-miR-297b-3p, mmu-miR-297b-5p, mmu-miR-297c-5p, mmu-miR-298-5p, mmu-miR-29a-3p, mmu-miR-29b-3p, mmu-miR-29c-3p, mmu-miR-301a-3p, mmu-miR-301b-3p, mmu-miR-3062-5p, mmu-miR-3064-5p, mmu-miR-3065-5p, mmu-miR-3067-5p, mmu-miR-3074-5p, mmu-miR-3078-5p, mmu-miR-3082-5p, mmu-miR-3085-3p, mmu-miR-3087-3p, mmu-miR-3089-3p, mmu-miR-3089-5p,
mmu-miR-3090-5p, mmu-miR-3092-3p, mmu-miR-3093-5p, mmu-miR-3095-5p, mmu-miR-3097-5p, mmu-miR-30a-5p, mmu-miR-30d-5p, mmu-miR-30e-5p, mmu-miR-3102-3p, mmu-miR-3105-3p, mmu-miR-3108-5p, mmu-miR-3110-5p, mmu-miR-322-5p, mmu-miR-324-3p, mmu-miR-325-3p, mmu-miR-328-3p, mmu-miR-329-3p, mmu-miR-335-3p, mmu-miR-339-5p, mmu-miR-340-5p, mmu-miR-343, mmu-miR-344d-3p, mmu-miR-344e-3p, mmu-miR-346-3p, mmu-miR-3470a,
mmu-miR-3472, mmu-miR-3473a, mmu-miR-3473c, mmu-miR-3473d, mmu-miR-34a-5p, mmu-miR-34b-5p, mmu-miR-34c-5p, mmu-miR-351-5p, mmu-miR-3572-3p, mmu-miR-362-3p, mmu-miR-362-5p, mmu-miR-365-3p, mmu-miR-369-3p, mmu-miR-374b-5p, mmu-miR-377-3p, mmu-miR-380-3p, mmu-miR-381-3p, mmu-miR-3970, mmu-miR-410-3p, mmu-miR-421-3p, mmu-miR-425-5p, mmu-miR-448-3p, mmu-miR-449a-5p, mmu-miR-449b, mmu-miR-449c-5p,
mmu-miR-451a, mmu-miR-452-5p, mmu-miR-466a-3p, mmu-miR-466a-5p, mmu-miR-466d-3p, mmu-miR-466d-5p, mmu-miR-466e-3p, mmu-miR-466e-5p, mmu-miR-466f-3p, mmu-miR-466f-5p, mmu-miR-466h-5p, mmu-miR-466i-3p, mmu-miR-466i-5p, mmu-miR-466j, mmu-miR-466k, mmu-miR-466l-5p, mmu-miR-466m-3p, mmu-miR-466m-5p, mmu-miR-466n-3p, mmu-miR-466n-5p, mmu-miR-466o-3p, mmu-miR-466p-5p, mmu-miR-466q, mmu-miR-467f, mmu-miR-467g,
mmu-miR-471-3p, mmu-miR-484, mmu-miR-486a-5p, mmu-miR-488-3p, mmu-miR-491-5p, mmu-miR-494-3p, mmu-miR-495-3p, mmu-miR-497a-5p, mmu-miR-499-5p, mmu-miR-5101, mmu-miR-511-3p, mmu-miR-511-5p, mmu-miR-5125, mmu-miR-5127, mmu-miR-532-3p, mmu-miR-532-5p, mmu-miR-539-5p, mmu-miR-541-5p, mmu-miR-543-3p, mmu-miR-544-5p, mmu-miR-568, mmu-miR-592-5p, mmu-miR-615-5p, mmu-miR-665-3p, mmu-miR-669c-3p,
mmu-miR-669f-3p, mmu-miR-669i, mmu-miR-669j, mmu-miR-669m-3p, mmu-miR-669m-5p, mmu-miR-669n, mmu-miR-670-5p, mmu-miR-672-3p, mmu-miR-674-5p, mmu-miR-684, mmu-miR-687, mmu-miR-692, mmu-miR-696, mmu-miR-697, mmu-miR-709, mmu-miR-742-3p, mmu-miR-758-3p, mmu-miR-759, mmu-miR-760-5p, mmu-miR-7a-5p, mmu-miR-7b-5p, mmu-miR-804, mmu-miR-8103, mmu-miR-874-3p, mmu-miR-882,
mmu-miR-883b-5p, mmu-miR-9-5p

microRNA set: memory (GO:0007613)
